# PE(18:2(9Z,12Z)/14:0)

Organism: Homo sapiens
Source: Harmonizome dataset HMDB Metabolites of Enzymes
Set type: metabolite
Association: protein-metabolite associations by manual literature curation
Measurement: association by literature curation

Genes (42):
- PLA2G3 (phospholipase A2 group III)
- PLA2G6 (phospholipase A2 group VI)
- SELENOI (selenoprotein I)
- PLD2 (phospholipase D2)
- PLA2G2D (phospholipase A2 group IID)
- PLD3 (phospholipase D family member 3)
- NAPEPLD (N-acyl phosphatidylethanolamine phospholipase D)
- ATP11C (ATPase phospholipid transporting 11C (ATP11C blood group))
- PLSCR1 (phospholipid scramblase 1)
- PLSCR4 (phospholipid scramblase 4)
- PISD (phosphatidylserine decarboxylase)
- PLA2G2E (phospholipase A2 group IIE)
- PLD4 (phospholipase D family member 4)
- ATP8B2 (ATPase phospholipid transporting 8B2)
- ATP10A (ATPase phospholipid transporting 10A (putative))
- PLD1 (phospholipase D1)
- ATP10B (ATPase phospholipid transporting 10B (putative))
- ATP8B1 (ATPase phospholipid transporting 8B1)
- PLA2G2F (phospholipase A2 group IIF)
- PEMT (phosphatidylethanolamine N-methyltransferase)
- ATP8A2 (ATPase phospholipid transporting 8A2)
- CEPT1 (choline/ethanolamine phosphotransferase 1)
- PLSCR3 (phospholipid scramblase 3)
- ATP10D (ATPase phospholipid transporting 10D (putative))
- PLA2G1B (phospholipase A2 group IB)
- PLSCR2 (phospholipid scramblase 2)
- ATP11A (ATPase phospholipid transporting 11A)
- PLA2G10 (phospholipase A2 group X)
- ABHD4 (abhydrolase domain containing 4, N-acyl phospholipase B)
- ATP8A1 (ATPase phospholipid transporting 8A1)
- PEBP1 (phosphatidylethanolamine binding protein 1)
- ATP11B (ATPase phospholipid transporting 11B (putative))
- PLTP (phospholipid transfer protein)
- PLA2G4B (phospholipase A2 group IVB)
- ATP9A (ATPase phospholipid transporting 9A)
- ATP8B3 (ATPase phospholipid transporting 8B3)
- PLSCR5 (phospholipid scramblase family member 5)
- PLA2G5 (phospholipase A2 group V)
- PEBP4 (phosphatidylethanolamine binding protein 4)
- ATP8B4 (ATPase phospholipid transporting 8B4 (putative))
- PLA2G12B (phospholipase A2 group XIIB)
- PLA2G4A (phospholipase A2 group IVA)

Link: http://www.hmdb.ca/metabolites/HMDB09085
